# shelterin complex

Organism: Canis lupus familiaris
Source: Gene Ontology annotations
Aspect: cellular component
Evidence codes: IBA biological aspect of ancestor; IEA electronic annotation

A nuclear telomere cap complex that is formed by the association of telomeric ssDNA- and dsDNA-binding proteins with telomeric DNA, and is involved in telomere protection and recruitment of telomerase. The complex is known to contain TERF1, TERF2, POT1, RAP1, TINF2 and ACD in mammalian cells, and Pot1, Tpz1, Rap1, Rif1, Rif2 and Taz1 in Saccharomyces. Taz1 and Rap1 (or their mammalian equivalents) form a dsDNA-binding subcomplex, Pot1 and Tpz1 form an ssDNA-binding subcomplex, and the two subcomplexes are bridged by Poz1, which acts as an effector molecule along with Ccq1.

Genes annotated directly (6):
- TERF2 (telomeric repeat binding factor 2): part of, IBA; IEA
- TINF2 (TERF1 interacting nuclear factor 2): part of, IEA; IBA
- TERB1 (telomere repeat binding bouquet formation protein 1): colocalizes with, IEA
- ACD (ACD shelterin complex subunit and telomerase recruitment factor): part of, IEA; IBA
- TERF2IP (TERF2 interacting protein): part of, IBA; IEA
- TERF1 (telomeric repeat binding factor 1): part of, IEA

Identifier: GO:0070187
Synonyms: Pot1 complex; Pot1-Tpz1 complex; telosome
Parent terms: is a nuclear telomere cap complex
